GO term: response to sodium phosphate
Species: Bos taurus
Database: Gene Ontology annotations
Description: Any process that results in a change in state or activity of a cell or an organism (in terms of movement, secretion, enzyme production, gene expression, etc.) as a result of a sodium phosphate stimulus.
Identifier: GO:1904383
Parent terms: is a response to salt
Aspect: biological process
Evidence codes: IEA electronic annotation

Genes annotated directly (3):
- FGF23 (fibroblast growth factor 23): involved in, IEA
- ANKH (ANKH inorganic pyrophosphate transport regulator): involved in, IEA
- EDNRB (endothelin receptor type B): involved in, IEA
